Organism: Homo sapiens
Source: miEAA, GO Annotations indirect mature

microRNAs (2):
- hsa-miR-155-5p
- hsa-miR-98-5p

microRNA set: cellular response to corticosteroid stimulus (GO:0071384)
